# prostate carcinoma

Organism: Xenopus tropicalis
Source: Alliance of Genome Resources disease annotations
Evidence codes: IEA electronic annotation

A prostate cancer that has material basis in abnormally proliferating cells derives from epithelial cells.

Associated genes (59):
- akt2 (v-akt murine thymoma viral oncogene homolog 2): implicated via orthology, IEA based on AKT2 (Hsa)
- angpt1 (angiopoietin 1): marker via orthology, IEA based on ANGPT1 (Hsa)
- atf4 (activating transcription factor 4): implicated via orthology, IEA based on ATF4 (Hsa)
- bad (BCL2 associated agonist of cell death): marker via orthology, IEA based on BAD (Hsa)
- bax (BCL2-associated X protein): marker via orthology, IEA based on BAX (Hsa)
- bcl2l1 (BCL2 like 1): implicated via orthology, IEA based on BCL2L1 (Hsa)
- blc2l14 (BCL2 like 14): marker via orthology, IEA based on BCL2L14 (Hsa)
- bmp2 (bone morphogenetic protein 2): marker via orthology, IEA based on BMP2 (Hsa)
- bmp4 (bone morphogenetic protein 4): marker via orthology, IEA based on BMP4 (Hsa)
- casp6 (caspase 6): marker via orthology, IEA based on Casp6 (Rno)
- cdk13 (cyclin-dependent kinase 13): implicated via orthology, IEA based on CDK13 (Hsa)
- cga (glycoprotein hormones, alpha polypeptide): marker via orthology, IEA based on CGA (Hsa)
- crkl (v-crk avian sarcoma virus CT10 oncogene homolog-like): marker via orthology, IEA based on CRKL (Hsa)
- e2f5 (E2F transcription factor 5): implicated via orthology, IEA based on E2F5 (Hsa)
- eif3h (eukaryotic translation initiation factor 3 subunit H): implicated via orthology, IEA based on EIF3H (Hsa)
- ghrh (growth hormone releasing hormone): marker via orthology, IEA based on GHRH (Hsa)
- hdac2 (histone deacetylase 2): marker via orthology, IEA based on HDAC2 (Hsa)
- hdac3 (histone deacetylase 3): marker via orthology, IEA based on HDAC3 (Hsa)
- hmbs (hydroxymethylbilane synthase): marker via orthology, IEA based on HMBS (Hsa)
- igf1r (insulin like growth factor 1 receptor): marker via orthology, IEA based on Igf1r (Rno)
- inha (inhibin subunit alpha): implicated via orthology, IEA based on INHA (Hsa)
- jun (jun proto-oncogene): marker via orthology, IEA based on JUN (Hsa)
- LOC100490728 (major histocompatibility complex class I-related gene protein-like): implicated via orthology, IEA based on AZGP1 (Hsa)
- LOC101731804 (collagenase 3-like): implicated via orthology, IEA based on Mmp7 (Rno)
- LOC116408605 (interstitial collagenase-like): implicated via orthology, IEA based on Mmp7 (Rno)
- LOC116408897 (collagenase 3-like): implicated via orthology, IEA based on Mmp7 (Rno)
- LOC116408899 (collagenase 3-like): implicated via orthology, IEA based on Mmp7 (Rno)
- met (MET proto-oncogene, receptor tyrosine kinase): marker via orthology, IEA based on MET (Hsa)
- mgp (matrix Gla protein): marker via orthology, IEA based on MGP (Hsa)
- mhc1-uaa (major histocompatibility complex, class I, UA alpha chain): implicated via orthology, IEA based on AZGP1 (Hsa)
- mhc1-uba1.2 (major histocompatibility complex, class 1, UB alpha chain, subfamily 1, member 2): implicated via orthology, IEA based on AZGP1 (Hsa)
- mhc1-uba12 (major histocompatibility complex, class 1, UB alpha chain, subfamily 12): implicated via orthology, IEA based on AZGP1 (Hsa)
- mhc1-uba13 (major histocompatibility complex, class 1, UB alpha chain, subfamily 13, member 1): implicated via orthology, IEA based on AZGP1 (Hsa)
- mhc1-uba13.3 (major histocompatibility complex, class 1, UB alpha chain, subfamily 13, member 3): implicated via orthology, IEA based on AZGP1 (Hsa)
- mhc1-uba13.4 (major histocompatibility complex, class 1, UB alpha chain, subfamily 13, member 4): implicated via orthology, IEA based on AZGP1 (Hsa)
- mhc1-uba16 (major histocompatibility complex, class 1, UB alpha chain, subfamily 16, member 1): implicated via orthology, IEA based on AZGP1 (Hsa)
- mhc1-uba16.2 (major histocompatibility complex, class 1, UB alpha chain, subfamily 16 member 2): implicated via orthology, IEA based on AZGP1 (Hsa)
- mhc1-uba16.3 (major histocompatibility complex, class 1, UB alpha chain, subfamily 16, member 3): implicated via orthology, IEA based on AZGP1 (Hsa)
- mhc1-uba2.2 (major histocompatibility complex, class 1, UB alpha chain, subfamily 2, member 2): implicated via orthology, IEA based on AZGP1 (Hsa)
- mhc1-uba4 (major histocompatibility complex, class 1, UB alpha chain, subfamily 4): implicated via orthology, IEA based on AZGP1 (Hsa)
- mhc1-uba5 (major histocompatibility complex, class 1, UB alpha chain, subfamily 5): implicated via orthology, IEA based on AZGP1 (Hsa)
- mhc1-uba6 (major histocompatibility complex, class 1, UB alpha chain, subfamily 6, member 1): implicated via orthology, IEA based on AZGP1 (Hsa)
- mhc1-uba7.6 (major histocompatibility complex, class 1, UB alpha chain, subfamily 7, member 6): implicated via orthology, IEA based on AZGP1 (Hsa)
- mhc1-uca (major histocompatibility complex, class 1, UC alpha chain): implicated via orthology, IEA based on AZGP1 (Hsa)
- mhc1-uda (major histocompatibility complex, class 1, UD alpha chain): implicated via orthology, IEA based on AZGP1 (Hsa)
- mki67 (marker of proliferation Ki-67): implicated via orthology, IEA based on Mki67 (Rno)
- mmp7 (matrix metallopeptidase 7): implicated via orthology, IEA based on Mmp7 (Rno)
- nme2 (NME/NM23 nucleoside diphosphate kinase 2): marker via orthology, IEA based on NME1 (Hsa)
- pdgfd (platelet derived growth factor D): marker via orthology, IEA based on PDGFD (Hsa)
- plk1 (polo like kinase 1): marker via orthology, IEA based on PLK1 (Hsa)
- prkca (protein kinase C, alpha): implicated via orthology, IEA based on PRKCA (Hsa)
- sars1 (seryl-tRNA synthetase 1): marker via orthology, IEA based on SARS1 (Hsa)
- skp2 (S-phase kinase-associated protein 2, E3 ubiquitin protein ligase): implicated via orthology, IEA based on SKP2 (Hsa)
- spint1 (serine peptidase inhibitor, Kunitz type 1): marker via orthology, IEA based on SPINT1 (Hsa)
- stat3 (signal transducer and activator of transcription 3 gene 1): implicated via orthology, IEA based on STAT3 (Hsa)
- stat3.2 (signal transducer and activator of transcription 3, gene 2): implicated via orthology, IEA based on STAT3 (Hsa)
- stat6 (signal transducer and activator of transcription 6): implicated via orthology, IEA based on STAT6 (Hsa)
- tmbim6 (transmembrane BAX inhibitor motif containing 6): marker via orthology, IEA based on TMBIM6 (Hsa)
- tp73 (tumor protein p73): marker via orthology, IEA based on TP73 (Hsa)

Further genes annotated to more specific terms (80):
adipoq, adipor1, akr1c2, akr1c3, akr1c4, akt1, amacr, apex1, ar, areg, atm, aurka, aurkb, bin1, braf, btg2, camk2n1, camk2n2, carm1, ccnb1, ccnb1.2, ccne2, cd9, cdkn1b, chd1,
clu, creb3l4, csf1r, cyp19a1, esr1, esr2, fgf2, fgf6, fgf8, fzd4, grb2, hdac1, igf1, ikbkb, ilk, insr, kdr, kdrl, lef1, LOC100490385, LOC100494522, LOC101730710, LOC101733893, LOC116406435, LOC116409681,
LOC734139, lrp1, map2k1, map2k4, map2k6, map2k7, mapk1, myc, ncoa2, nfkbia, nuf2, pam, pdgfa, pdgfra, phb1, pik3cb, prkcq, prss8, ptgs2, raf1, rela, rxra, slc30a4, smad4, st14,
stat1, stat5b, timp4, tp63, XB5895996

Identifier: DOID:10286
Synonyms: carcinoma of prostate
Parent terms: is a prostate cancer; is a carcinoma
Child terms with annotated genes: castration-resistant prostate carcinoma (13); prostate adenocarcinoma (35); prostate carcinoma in situ (37)
